GO term: olfactory nerve formation
Species: Rattus norvegicus
Database: Gene Ontology annotations
Description: The process that gives rise to the olfactory nerve. This process pertains to the initial formation of a structure from unspecified parts. The olfactory nerve is a collection of sensory nerve rootlets that extend down from the olfactory bulb to the olfactory mucosa of the upper parts of the nasal cavity. This nerve conducts odor information to the brainstem.
Identifier: GO:0021628
Parent terms: is a cranial nerve formation; part of olfactory nerve morphogenesis
Aspect: biological process
Evidence codes: IEA electronic annotation; ISO sequence orthology

Genes annotated directly (2):
- Plxna1 (plexin A1): involved in, ISO
- Plxna3 (plexin A3): involved in, IEA; ISO
